Compound: PD229431
Species: Homo sapiens
Database: Probes & Drugs

Targets (9):
- KMT2A (lysine methyltransferase 2A): biochemical pActivity 4.5
- RORC (RAR related orphan receptor C): biochemical pActivity 4.75
- HTT (huntingtin): biochemical pActivity 4.95
- MAPK1 (mitogen-activated protein kinase 1): biochemical pActivity 4.7
- GFER (growth factor, augmenter of liver regeneration): biochemical pActivity 6.17
- NPSR1 (neuropeptide S receptor 1): biochemical pActivity 4.9
- LMNA (lamin A/C): biochemical pActivity 4.8
- GAA (alpha glucosidase): biochemical pActivity 4.25
- ALDH1A1 (aldehyde dehydrogenase 1 family member A1): biochemical pActivity 4.4
